Organism: Danio rerio
Source: Gene Ontology annotations
Aspect: molecular function
Evidence codes: IBA biological aspect of ancestor; IEA electronic annotation; ISS sequence or structural similarity

Genes annotated directly (5):
- mapk8ip3: enables, IEA
- sh3rf1 (SH3 domain containing ring finger 1): enables, ISS
- si:dkey-17m8.1 (si:dkey-17m8.1): enables, IEA; IBA
- spag9a (sperm associated antigen 9a): enables, IEA
- spag9b (sperm associated antigen 9b): enables, IEA

Genes annotated directly: enables, IBA (4):
akap13b mapk8ip1a mapk8ip1b mapk8ip2

GO term: MAP kinase scaffold activity
The binding activity of a molecule that functions as a physical support for the assembly of a multiprotein mitogen-activated protein kinase (MAPK) complex. Binds multiple kinases of the MAPKKK cascade, and also upstream signaling proteins, permitting those molecules to function in a coordinated way. Bringing together multiple enzymes and their substrates enables the signal to be transduced quickly and efficiently.
Identifier: GO:0005078
Synonyms: MAP-kinase scaffold protein activity
Parent terms: is a signaling adaptor activity; is a protein complex scaffold activity
